Organism: Arabidopsis thaliana
Source: AGRIS AtRegNet (part 2 of 2)

DAP-seq targets, PMID 27203113, continued:
AT5G53830, SAE1A, AT2G33170, AT1G68490, AT4G37810, AT1G78910, UNE7, IQD29, AT2G19660, AT1G62890, AT2G45910, AT4G40050, AT1G04300, LBD22, AT4G16563, RING1B, AGL67, AT5G42490, AT5G13100, MYB110, GRF6, AT2G13175, AT1G18980, CLE21, SCA3,
AT5G51590, AT5G57910, AT5G58490, CPK7, AT1G60200, AGL21, AT2G37035, AT4G06546, TTL, SKOR, AT1G79030, AT5G64150, AT1G41870, AT3G47120, AT3G58820, AT4G22410, AT2G29840, FRA3, AT4G05040, AT2G30933, IDD7, EMB3123, AT1G76380, STY2, AT1G48740,
AT1G11990, BIK1, AT4G07747, MYB3, PRP1, AT5G55600, TRM20, GDPD4, AT4G26630, AT1G21920, SBP1, AT5G48385, MYB20, AT5G12360, ASG4, AT5G37070, AT4G24805, AT5G42950, LIL3:1, AT5G56460, AT2G17160, AT3G01300, AT1G66540, AT2G15030, AT4G18970,
AT5G62890, AT3G06270, AT3G59620, AT3G48980, AT5G47180, HMGB5, SPL2, RAN3, AT1G80510, BKI1, SULTR2;1, AT2G31290, PLA2-ALPHA, AT2G33410, AT1G10020, CAC2, RLP7, AT3G24670, AT1G18130, AT1G66250, AT3G10470, AT3G03855, MYB23, AT5G46190, HB18,
AT3G43110, AT5G47800, AT2G35330, AT5G38005, ETT, AT1G75060, AT2G35387, AT2G32710, AT4G09620, CAX4, VFB1, PSAT1, AT2G47440, AT3G33215, AT3G14517, CPK21, AT5G36080, AT4G04315, CRF11, AT3G45525, AT3G15530, AT5G46873, SKS6, AT1G66810, AT5G43100,
SMB, AT4G22360, AT3G60150, AT5G07940, AT3G43220, AT4G12915, UMAMIT33, AT4G38760, AT1G58122, AT5G26345, AT2G18750, AT1G23680, GRXS13, AT5G60800, HB25, RPL, LpxB, ROS3, LCV3, AT1G69760, AT2G41770, SMO2-1, AT5G51560, ADS1, NAC048,
AT3G42910, AT1G20180, AT1G13000, AT1G15480, AT4G32590, RING1A, AT1G35220, SCE1, THA1, AT5G35170, AT3G33058, RHA2A, BPC3, AT1G71700, AT2G11600, BME3, AT5G60130, AT3G12760, AT4G34555, AT1G75400, CB5-B, AT5G04120, MUM4, RIC5, AT5G18550,
AT1G29980, AT3G05130, WSIP2, MTN1, AT5G43560, LEJ1, FUS5, AT1G69110, MUB1, SPK1, HAI1, AT1G59740, ZPR4, ARAC1, AT2G02030, PNG1, AT2G33320, AT4G02540, AT2G07020, AT3G13275, MIR166b, JAZ8, AGL6, AT4G03830, ckl12,
AT2G43945, ERF12, AT1G57670, QKY, AT5G43310, GATA2, AT1G54730, AT4G34480, AT1G16260, GRF5, AT1G02060, AT4G07408, ERF10, IPP1, AT5G19240, AT2G04865, AT5G45840, CYCD6;1, AT3G05936, SUP, SKdZeta, XK-2, ATGLR1.2, AT3G56460, AT5G14390,
AT1G04150, ORC1B, AT5G41670, NAC067, VPS28-1, AT3G63240, AT1G56130, AT4G31320, AT4G39570, AT1G61320, AT1G14950, AT1G54310, AT2G16367, AT4G14990, AT2G39851, AT5G33230, PLL4, AT1G63170, AT5G28165, ARF14, CYCB1;5, AT3G31401, AT1G43600, AT2G18630, ERL1,
AT5G27730, HB33, B ALPHA, ALDH11A3, AT3G56880, TGA9, ARF2, AT5G28950, AT5G50780, AT2G07440, SFP2, MYB95, AT2G03960, KT1, NF-YA10, AG, NIK3, AT1G65090, AT1G36915, AT2G11620, AT2G46780, SWEET8, EDA25, AT2G45460, ATU2AF65A,
AT4G37080, ZFP7, HDG2, AT4G08720, AT5G37145, CPC, AT3G20280, RD19, AT3G06880, AT2G28315, AT1G63840, AT5G12260, MIR164b, MYB68, AT3G59680, KDR, AT2G41960, GA1, AT2G23520, AT5G37540, AT2G16870, CIPK15, AT2G40120, YSL3, RIC1,
AT5G51270, AT1G22860, ENODL8, AT1G29160, AT4G11700, rps15ab, AT5G56240, MYBC1, ATMYC1, AT1G55820, TAF7, UGP1, AT3G09100, ARF8, ERL2, AT1G63835, CNGC14, HB24, NUDX15, NFD6, AT1G36690, MYB67, AT3G02750, DER2.2, AT4G33565,
AT3G60260, AT3G03440, AT5G08720, AT5G60060, AT2G17530, AT4G06612, AT1G01725, AT2G47560, AT1G11710, UPL2, AT3G58110, AT4G04590, KCR1, EMB2794, AT1G36185, AT3G11810, AT2G12060, ARF15, AT1G17910, AT1G05430, WRKY23, ATM2, AT1G76800, ZPR3, AT3G55240,
ABCC2, AT2G15555, TIM23-2, AT5G19290, AT4G36770, AT5G48560, UBC17, DCP5, AT2G07700, AT1G51210, ARL1, AT2G20100, AT2G07220, IAA12, AT3G21351, AT1G27880, TAPX, AT5G29380, LAX2, AT5G27690, CLE8, LOV1, AT3G28780, ACT9, CRSH,
AT1G26460, AT2G07687, AT5G26233, AT4G27610, GH9B8, AT3G61280, AT2G04010, AT4G24015, AVP1, ZAT11, AT2G45850, AT3G30721, AT4G04692, AT3G59910, AT1G22403, AT1G75180, IDD14, AT1G12010, AT3G27250, AT1G69360, AT3G19100, EOL2, NAC023, AT4G07540, pEARLI4,
HAC5, ABCD1, VPS34, AT2G14180, AT1G70620, AT2G12410, AT2G47485, AT5G52450, AT4G36970, AT5G37240, AT4G07945, ATAUX2-11, AT3G57350, AT5G66310, ZFN3, AT4G32060, AT4G06654, AT5G09800, MIR869, AT2G37130, AT4G04276, AT4G06672, HB-12, AT4G16140, AT3G54740,
UBC22, AT3G48115, AT3G15940, AT5G36000, AT3G15090, RRS1, AT1G52085, HPR, AT2G47360, ACBP2, AT1G11905, AT1G58120, TRI, NGA1, ARV1, AT3G47980, OEP16-1, CSLA02, VPS60.2, IQD5, AT5G33220, AT1G61970, AT4G02482, AT3G02100, INO,
PAO5, AT1G78020, AT3G44370, AT5G28300, IAA14, CYP94C1, AL2, TTL1, AT3G22183, SNRK2.5, IMS1, PRT1, AT1G08760, TOP1ALPHA, AT1G79990, TCX2, PLIM2b, AT5G15820, AT1G02080, AT4G38932, HOS15, AT5G58000, AT1G77170, AT1G05370, MLO15,
RCAR3, AT5G57150, AT5G10310, ACAT2, SAUR9, AT1G28280, AT1G62690, AT4G28070, MYB108, AT3G23690, IRX12, AT2G14510, AT5G32690, AT3G14172, GH9C2, AT2G47630, GC4, AT1G09660, AT4G21720, AT1G13490, AT1G14730, PFA-DSP2, PGL5, BDG1, AT3G61480,
AT3G60170, AT4G14350, BRC1, NF-YB13, CYP76C1, CLASP, AT5G52810, ATHM2, AT1G44050, AT4G32510, AT1G10880, AT1G72210, EMB3114, AT5G18040, PTB3, AT2G06930, ARABIDILLO-1, FZL, BMY2, ISA1, AT2G05435, IAA9, GlcNAc1pUT1, AT5G57270, HAM2,
CDC20.4, EHD2, HBT, BIN2, AT2G19610, AT5G10080, AT2G34670, AFB5, QWRF4, NAC020, AT1G77200, SPP1, AT2G05810, IQD14, POK2, AT4G08450, AT1G51560, MIR171a, YDA, COR27, BAK1, COL4, BRL2, AT2G16080, GALS2,
NGA2, MYB47, RAD54, SR34a, AT5G49110, AT5G57123, OFP14, NET1A, AT2G40990, AT3G15650, AT1G13850, AT5G62460, AT3G32160, FER, SVL1, RAP, AT5G52882, PSAG, RABA1g, AT5G51670, INP1, AT5G56200, RTFL10, NAC097, AT5G18840,
MYB4, AT2G25430, CYP707A3, AT4G03260, AT3G29618, AT2G12400, AT4G38730, LOG7, AT1G03520, AT1G52420, AT2G28150, CHIP, AT5G63350, AT1G29550, POLH, APL, HK5, AT5G03600, CUC3, ALDH3F1, WRKY27, AT1G04470, GATA3, AT4G09850, WOX1,
MIPS3, LACS4, AT2G34835, AT1G08210, RR19, FLA16, AT5G16720, LSU3, UMAMIT34, PETC, SERK2, SPT1, AT4G06550, PATL2, AT2G21560, AT5G22780, AT5G49210, AT3G45030, PSRP4, AT3G05320, WRKY56, BRM, AT1G12390, MIR169m, AT5G43180,
AT2G15420, AT5G58300, TTN7, AT3G23970, CKX2, AT2G45340, AT1G76700, AT5G12400, AT2G12510, PTAC17, AT5G45480, UBP21, BARS1, SPI, AT1G33230, ATSIK, AT2G16580, AT2G35480, AT5G34852, AT4G28703, AT2G31220, AT4G05160, RFI2, ZF14, AtPOT1a,
AT3G43722, SRFR1, RA-5, RLP51, AT3G03341, FC1, AT1G72880, ATCES1, PIP, AT3G59110, AT1G77746, AT3G04160, AIL5, PIL6, AT5G22930, FQR1, BBM, AT1G21560, AT3G47910, ARF4, KNAT1, AT2G43960, SNC1, AT2G36110, HB51,
NAC083, AT1G19880, AT1G32030, AT5G18910, AT1G65280, AT4G36210, AT5G01700, AT4G22440, AT3G58640, AT5G03250, NAPRT2, AT3G10200, SFH3, AT3G58420, AT5G08520, AT5G53140, AT4G39140, AT1G65120, AT3G07350, AGL24, OPS, AT1G55410, UNE6, PAR2, SPL7,
AT3G06670, AT4G04293, WRKY70, TOC1, AT5G50150, PSKR2, AT1G18160, ATE2F2, AT2G31210, UBP17, ALE2, AT1G04680, ZFP8, AT1G09910, AT3G53310, AT5G58920, FBW2, FUS3, MYB96, TRM24, AT2G20921, AT1G43387, AT2G05010, AT3G01175, AT3G02250,
AT3G45470, PMEI2, CR4, AT5G62130, MUTE, DOG1, PP2C52, ROP10, AT1G79060, AT5G01070, VEL1, CID10, AT2G23300, AT4G38370, DJ1A, AT1G59453, NIA2, SQN, LCL1, AT5G46460, AT4G36850, UMAMIT30, AT1G79890, BSL2, AT1G26558,
AT4G03630, PLP8, AT4G32470, WRKY71, ORS1, AT1G63100, AT5G19190, NS2, AT5G46910, AT4G16610, AT5G06270, AT5G04238, AT5G28145, AT3G09032, AT1G68360, NDL1, MCT2, PAP20, XPO1A, IAA7, E13L3, AT3G02890, AT3G12710, MURE, AT4G14720,
AT5G01250, HDG12, AT3G58440, LYC, AT1G71500, AT4G24780, LCB1, AT2G43470, AT1G34320, AT5G54200, AT1G63480, THE1, AT1G49050, HAM1, PHO2, LSH5, AT5G29030, QUL2, AT5G13620, AT3G51390, MPK20, RBP47B, RBL2, AT5G21060, AT5G35344,
AT5G52530, CDC2, VAB2, AT2G20724, AT1G27752, KAN, AT3G04820, AT5G47420, AT1G36992, AT1G80540, SPPL4, AT4G34220, RBL, AT1G73950, ACC1, MEKK1, AT3G32050, MIR167a, AT1G18180, MYB16, AT4G26180, AT5G33300, AT2G35155, AT2G17960, MYB105,
MAP65-8, AT3G23740, CSLB06, AHG2, ABCG4, IBR1, BEL1, VIM5, AT3G48120, AT2G35736, WRKY54, SK16, ATSK12, BOP2, DAR6, AT5G04550, AGL55, BGLU5, GH9C1, AT3G43402, CSLC5, RTFL2, AT2G32070, AT5G31770, AT2G46662,
AT4G32760, AT5G17073, AT3G42140, AT3G47190, PIRL6, BLH6, AT5G42420, NSP1, ECI1, AT2G27660, AT3G15240, AT3G03150, AT5G64685, AT5G57625, UMAMIT19, YAK1, AT4G24060, AT5G39990, NDB3, AT2G26850, AT4G30975, AT5G63380, SRF8, AT4G04790, TADA,
AT1G32700, AT1G25260, AT1G01130, BBX29, NRPB3, AT1G78560, AT5G19840, AT5G19025, RMA3, AT1G75550, AT3G02450, AT3G06868, RALFL34, AT1G32975, AT2G40435, GC2, SK3, AT3G07140, AT5G24350, SBH1, BBX21, AT2G17064, AT5G16550, AT1G79950, AT1G09250,
AT5G41720, AT4G24140, AT2G13851, AT1G06320, AT2G06002, AT4G08550, AT5G18310, AT2G27240, OBP1, AT2G05660, AT2G29600, AT3G24240, AT2G13750, emb2746, TPR14, RMA1, AT4G11100, AT2G11790, ESC, AT2G13547, AT5G20885, AT1G58230, AT5G14680, LIG6, DRB2,
AT1G16750, AT3G61670, AT1G78260, AT1G73066, AT2G12880, SAPX, AT2G31585, AT3G30867, AT2G45590, AT1G10610, ATCSLC08, TIFY8, PLT1, CYCD2;1, AT4G22980, AT3G25840, TT16, AT1G33180, AT1G35360, UGP3, AT4G36180, CVP2, AT1G68285, scpl25, MIR169e,
AT2G19380, IAA8, AT2G35640, AGC2-1, RIC7, NET1C, AT5G02550, SHN1, COBL11, AT1G14710, AT5G52890, AT1G36640, GAUT7, AT3G50780, PKP-ALPHA, ROPGEF1, AT2G17300, HK2, AT2G21120, AT3G45851, AT3G29640, UGT76E2, AT4G27380, AT5G35200, AT4G16750,
AT2G24960, NF-YB12, AT4G37850, EMB2453, AGO2, AT5G09975, AT2G15560, PDLP4, MEE47, HCA2, PIL2, AT5G05220, AT1G55265, AT1G77030, AT5G21970, AT1G78882, AT1G43020, AT4G31980, AT5G09300, AT1G67420, AT3G10860, AT3G62110, DMC1, DTX35, LSH1,
AT2G38010, AT5G42440, UVI4-LIKE, PDF2, MNP, AT5G62140, AT1G52130, DAR5, AT3G42130, AT3G57000, AT3G42148, DRP4A, AT5G11900, AT1G53690, AP3, AT4G17215, AT3G28040, HEC3, RABA1b, AT2G01480, emb2444, AT3G51057, LHCB2.2, AT3G13510, AT3G44610,
YLS8, AT3G30440, AT1G06700, SK21, AT3G11490, AT3G31161, AT4G23440, BLH4, AT2G34820, AT1G10385, AT2G15580, AGT3, AT2G15760, AT4G27220, AT3G15585, AT3G45190, AT4G25510, GTF2H2, COBL6, AT5G61240, AT1G68670, AT3G28690, AT4G20320, AT1G53190, AT3G13070,
HUB1, FIP2, AT4G40020, AT5G24610, AUG2, NPX1, NHL8, MYB46, NAC085, AT3G07280, AT2G01010, scpl22, BOP1, BEH2, NHX1, AT3G23750, AT2G40802, AT5G15581, AT1G58235, AT1G28020, CYP735A2, AT5G45428, AT3G15935, DRH1, AT1G19420,
AT5G26146, CPK33, AT1G68810, AT1G11340, AT1G16960, AT5G13240, TRM27, FPS1, SYP23, GATA27, KCS20, nPAP, AT1G73760, AT1G28500, AT1G11572, AT2G36670, CESA4, AT1G15940, NUDX1, GL2, AT1G67530, AT5G08250, NOL, AT5G15546, AT2G27060,
AT3G20640, AT1G43330, AT3G07760, DELTA-TIP, AT1G35830, MEE29, MUB2, AT4G11945, AT2G03100, AT5G04600, AT5G64690, AT3G55540, AT2G46810, AT3G33163, AT2G25190, AT1G44510, LOL1, J3, AT5G25920, PDE331, AT2G20080, DIT2.1, TGA10, SWEET17, AT2G37690,
TPPB, AT5G66052, AT1G01660, AT1G12790, PLC9, AGL41, UGT74F2, AT3G31068, CYC3B, AT1G64880, AT3G62310, AT1G64650, AT3G43270, AT5G11500, TXND9, AT3G04440, AT4G29690, AIL6, AT4G39270, CLE26, AT2G17295, AT1G16860, VGDH2, AT1G31040, AT3G14100,
AT1G35537, AT4G11540, HB34, AT3G63210, AT2G38260, AT2G38970, BBX31, FEI1, RHM3, WOX10, DOF2.4, PIP1C, AT4G20460, AT5G13970, AT2G46730, AT4G21740, AT2G04690, SMT2, Haspin, NRAMP1, U2AF35B, AT4G39970, AT5G53480, XYLT, MS1,
AT2G14190, AT1G12669, CYP86A8, AT2G09830, PLC4, BG_PPAP, AT2G05647, KRP6, AT2G23490, AT4G17950, AT1G24600, AFO, UGT74F1, AT5G59070, AT3G62650, AGP4, CAB3, AT3G08670, PYL5, AT5G13070, AT1G22540, AT1G10820, EIN2, AT5G63270, CYP76C4,
AT5G19340, AT2G27090, AT5G01210, XTH9, AT2G31460, SHR, AT1G75530, AT3G30300, GRP2B, AT3G06760, AT1G74870, AT4G01390, AT3G19200, ILL3, AT5G04860, CDF1, AT1G15240, AT5G10650, WIN1, AT4G39838, GATA1, STP14, AT1G43300, AT5G63940, AT5G28450,
AT3G47480, TLP1, AT2G07704, PHV, AT5G07340, AT1G68470, AT5G45470, AT1G77580, CKX1, AT3G56480, CPK9, AT1G17930, AT1G52910, AT1G36010, AT5G18650, AT1G42580, AT1G60670, AT4G17800, NAC099, MAG1, AT5G17700, CDPK9, AT5G03140, AT1G60160, EMB3143,
AT3G24450, NLP1, AT3G06145, AT5G26731, CYP81D1, NTT, GLR3.6, BRX-LIKE3, AT1G12663, GSO1, AT4G09584, AT5G11000, AT2G35430, TRM15, AT3G10540, BON1, AT5G43570, AT5G12900, AT4G31350, EIF3C, AT5G65300, AT1G08280, ARF12, AT2G21380, KINESIN-12B,
AT5G46710, AT3G09980, GATA26, MYB57, EML2, AT5G29044, AT5G45720, AT5G20840, NAC027, FRO2, CRB, AT1G18360, AT2G16960, LTP6, ABCG11, EEL, DGK2, RAC6, AT3G11580, SD1-29, ERS2, AT2G21300, AT2G19390, MOR1, AT2G10555,
AT-HSFB2B, NUDT3, AT4G36925, AT3G11402, LBD25, AT2G18890, PMSR4, TY1, AT2G19270, DWF4, KNU, iqd21, ERF13, TRIP-1, CLL1, OFP6, AT3G32140, OST1, AT5G60400, AT5G49215, ARR11, NPH3, RMI1, ATB BETA, AT3G06070,
SUVH3, TRM9, 5PTase14, SADHU5-1, RGXT3, AT4G18465, MIR156c, AT4G32530, AT1G58070, AT2G12557, AT4G16050, AT5G07900, TOPP3, LRR XI-23, AT5G35965, SDG2, Kin3, RGF3, PP2CA, AT5G59000, FU, PIP2;8, AT1G53180, SWAP70, AT5G01380,
AT5G41400, D6PKL1, AT1G38131, EMB1025, AT4G09670, AT3G15110, CYP87A2, BPC2, AT1G33480, AT1G26100, AT5G56865, PRA1.B2, AT4G19610, SADHU1-3, AN3, AT3G29410, MIR156e, AT3G08610, PUR5, AT1G28060, AT2G11930, AT3G33055, AT1G73050, AT4G09830, CYCD3;2,
UMAMIT32, HMG, AT5G37650, CBP20, RD20, AT5G11730, CMPG2, HDG1, AT3G50380, AT5G39390, AT4G38860, AT1G05520, TTL3, MYB12, AT4G02100, AT4G16840, AT2G35850, GSTF10, AT5G21020, AT5G45510, AT4G06531, EMB1241, UPL1, BZIP61, AT5G52990,
AT5G66580, AT2G30350, CPK1, AT3G15610, AT2G23060, AGL8, ROXY1, TAS3, AT3G05050, NUDX14, AT1G03700, AT1G70720, AT3G32914, UBQ1, KCS12, ATR1, MIR168b, ARP1, AT1G74453, ACA11, AT4G28005, PEX4, DOF2, REM22, XIK,
DYT1, AT5G38850, AT3G42680, AGP19, TPX2, UBC28, AT3G23930, WIP3, FAB1C, AT3G08810, AT1G18270, AT3G48410, AT1G61840, UMAMIT23, AT1G59535, SPL15, AT1G33640, TRM10, NAC041, AT1G26920, EIL1, AT5G34864, AT4G08530, AT3G46380, AT5G02460,
XTH8, KCR2, BZIP27, AT3G46720, AT1G74390, AT1G30475, AT5G42655, HDG11, IAA20, TGA6, AT4G30400, KUP3, AT4G17790, AT1G12380, AT5G47170, AT3G25120, AT3G26730, GSK1, PHIP1, AT3G20260, AT5G51380, CYCD4;2, SCRM2, PME7, AT3G47680,
PIMT1, AT5G08560, DIC2, AT3G44050, AT1G64235, CVL1, AT4G34400, MTACP-1, GATA11, KAPP, AT5G55400, AT2G33850, AT3G29180, PEPC1, HYD1, ARF10, PP2-A14, AT2G32560, AT4G24110, TCP24, AT1G32120, HEME2, AL4, AT4G29950, GPDHp,
ATL5, AT1G24160, AT4G19440, AT3G14830, NGA3, CHX17, AT1G36140, AT5G49750, AT5G67150, AT5G41050, AT2G06260, AT1G33420, AT3G49350, CYP83A1, LBD16, LARP1c, AT2G44780, AT2G45540, AT4G39050, AT3G57060, CLE20, AIRP2, AT3G22100, AT2G37930, MEE49,
AT3G29647, AT2G26840, SMC3, CW7, AT5G46877, AT1G74330, MOS2, AT5G27770, AT1G33350, POR C, MMZ1, CA1, CYP71A22, PSBP-2, AT3G11600, DREB1A, AT5G50450, NAC103, STY17, NAC6, AT1G11112, AT5G16170, TMN6, WRKY33, SSP5,
ICL, AT3G10020, AT1G05790, AT2G06880, AT3G44690, HSFA2, AREB3, AT4G31230, AT5G48060, PUM11, AT5G11425, DCF, AT5G06610, HSL1, IQD31, AT4G17070, HSFA6B, AT5G24050, RBX1, WRKY14, AT4G38070, AT4G04545, AT5G24735, AT1G08670, AT5G56160,
AT1G56030, VAB3, APD2, AT1G24610, AT5G65500, AT3G55780, ZFP4, ATML1

Transcription factor: FRS9 (AT4G38170)
